# alpha-1,3-mannosylglycoprotein 4-beta-N-acetylglucosaminyltransferase activity

Organism: Macaca mulatta
Source: Gene Ontology annotations
Aspect: molecular function
Evidence codes: IEA electronic annotation

Catalysis of the reaction: UDP-N-acetyl-D-glucosamine + (N-acetyl-beta-D-glucosaminyl-1,2)-alpha-D-mannosyl-1,3-(beta-N-acetyl-D-glucosaminyl-1,2-alpha-D-mannosyl-1,6)-beta-D-mannosyl-R = UDP + N-acetyl-beta-D-glucosaminyl-1,4-(N-acetyl-D-glucosaminyl-1,2)-alpha-D-mannosyl-1,3-(beta-N-acetyl-D-glucosaminyl-1,2-alpha-D-mannosyl-1,6)-beta-D-mannosyl-R.

Genes annotated directly (2):
- MGAT4B (alpha-1,3-mannosyl-glycoprotein 4-beta-N-acetylglucosaminyltransferase B): enables, IEA
- MGAT4A (alpha-1,3-mannosyl-glycoprotein 4-beta-N-acetylglucosaminyltransferase A): enables, IEA

Identifier: GO:0008454
Synonyms: alpha-1,3-mannosylglycoprotein beta-1,4-N-acetylglucosaminyltransferase activity
Parent terms: is a acetylglucosaminyltransferase activity; is a catalytic activity, acting on a glycoprotein
